microRNA set: CTDSPL
Species: Homo sapiens
Database: miEAA, miRTarBase mature

microRNAs (35):
hsa-miR-92a-3p, hsa-miR-363-3p, hsa-miR-651-3p, hsa-miR-15a-5p, hsa-miR-100-5p, hsa-miR-16-5p, hsa-miR-92b-3p, hsa-miR-99a-5p, hsa-miR-767-5p, hsa-miR-6753-5p, hsa-miR-770-5p, hsa-miR-424-5p, hsa-miR-4258, hsa-miR-503-5p, hsa-miR-6830-5p, hsa-miR-183-5p, hsa-miR-4698, hsa-miR-4524b-5p, hsa-miR-8485, hsa-miR-124-3p, hsa-miR-8063, hsa-miR-1911-3p, hsa-miR-15b-5p, hsa-miR-18a-5p, hsa-miR-181a-5p,
hsa-miR-497-5p, hsa-miR-500a-3p, hsa-miR-646, hsa-miR-6838-5p, hsa-miR-367-3p, hsa-miR-186-3p, hsa-miR-25-3p, hsa-miR-195-5p, hsa-miR-32-5p, hsa-miR-4524a-5p
